Set: ERBB3
Species: Homo sapiens
Database: Harmonizome dataset KEA Substrates of Kinases
Description: erb-b2 receptor tyrosine kinase 3. This gene encodes a member of the epidermal growth factor receptor (EGFR) family of receptor tyrosine kinases. This membrane-bound protein has a neuregulin binding domain but not an active kinase domain. It therefore can bind this ligand but not convey the signal into the cell through protein phosphorylation. However, it does form heterodimers with other EGF receptor family members which do have kinase activity. Heterodimerization leads to the activation of pathways which lead to cell proliferation or differentiation. Amplification of this gene and/or overexpression of its protein have been reported in numerous cancers, including prostate, bladder, and breast tumors. Alternate transcriptional splice variants encoding different isoforms have been characterized. One isoform lacks the intermembrane region and is secreted outside the cell. This form acts to modulate the activity of the membrane-bound form. Additional splice variants have also been reported, but they have not been thoroughly characterized. [provided by RefSeq, Jul 2008] (NCBI Entrez Gene Database, 2065)
Link: http://www.ncbi.nlm.nih.gov/gene/2065
Set type: kinase
Association: substrate-kinase associations from low-throughput or high-throughput phosphoproteomics data
Measurement: association by data aggregation

Genes (9):
ANXA1 EGFR ERBB2 FLNA HNRNPH1 PKIA TWF1 UBAP2L ZNF24
